Compound: Ximelagatran
Species: Homo sapiens
Database: DSigDB
Evidence: text mining of abstracts

Genes named with it (1):
- F9 (coagulation factor IX): PMID 22692977, 20663994, 20020269, 21441766, 20807664, 20140637
